GO term: tetrapyrrole biosynthetic process
Species: Dictyostelium discoideum
Database: Gene Ontology annotations
Description: The chemical reactions and pathways leading to the formation of tetrapyrroles, natural pigments containing four pyrrole rings joined by one-carbon units linking position 2 of one pyrrole ring to position 5 of the next.
Identifier: GO:0033014
Synonyms: tetrapyrrole anabolism; tetrapyrrole biosynthesis; tetrapyrrole formation; tetrapyrrole synthesis
Parent terms: is a biosynthetic process; is a tetrapyrrole metabolic process
Child terms with annotated genes: porphyrin-containing compound biosynthetic process (11)
Aspect: biological process
Evidence codes: IEA electronic annotation

Genes annotated directly: involved in, IEA (4):
hemA, hemC, hemB, hemD

Further genes annotated to more specific terms (7):
- DDB_G0280411 (hypothetical protein)
- hemE (uroporphyrinogen decarboxylase)
- hemF (coproporphyrinogen III oxidase)
- hemG (protoporphyrinogen oxidase)
- coxA (cytochrome c oxidase assembly protein)
- hemH (hypothetical protein)
- cox10 (UbiA prenyltransferase family protein)
